# TBP (TATA-box binding protein)

Organism: Homo sapiens
Source: DoRothEA
Confidence scale: A (highest, curated) to E (lowest, predicted from motifs or co-expression)

Confidence C, negative mode of regulation (1):
FUS

Confidence C, positive mode of regulation (45):
ABT1 ACTB ANXA2 APP BSG CDKN1A CFLAR CYRIB DES DIO2 DNAJB12 FBXL5 FN1 HBP1 HIVEP1 IER5 IL10 IL13 ITPR1 KDM2A KLF6 LIMA1 LIN28B LUC7L2 MB
MYC NCOR2 NHSL3 PICALM PMF1 PNKP PRPF31 PRRC2B RABGAP1L RUNX1 SAMD4A SEC22C SERPINE1 SMTN ST6GAL1 TGIF1 THUMPD3 USP3 USP45 ZMYND8
